# mitochondrial respiratory chain complex I assembly

Organism: Aspergillus nidulans FGSC A4
Source: Gene Ontology annotations
Aspect: biological process
Evidence codes: IBA biological aspect of ancestor

The aggregation, arrangement and bonding together of a set of components to form mitochondrial respiratory chain complex I.

Genes annotated directly: involved in, IBA (9):
- ANIA_00043 (uncharacterized protein)
- ANIA_07525 (Mrp/NBP35 family ATP-binding protein)
- ANIA_07497 (ETC complex I subunit)
- ANIA_04918 (uncharacterized protein)
- ANIA_04300 (putative NADH-ubiquinone oxidoreductase 21 kDa subunit)
- ANIA_10525 (uncharacterized protein)
- ANIA_10569 (alkaline phosphatase PHO8)
- ANIA_01936 (uncharacterized protein)
- ANIA_06041 (class I SAM-dependent methyltransferase)

Identifier: GO:0032981
Synonyms: mitochondrial complex I assembly; mitochondrial NADH dehydrogenase complex (ubiquinone) assembly
Parent terms: is a NADH dehydrogenase complex assembly; is a mitochondrial respiratory chain complex assembly
